Organism: Mus musculus
Source: Mouse Genome Informatics, Mammalian Phenotype annotations of single-gene genotypes

Genes whose perturbation gives this phenotype (60):
- Elovl3 (ELOVL fatty acid elongase 3): Elovl3<tm1Jaco>/Elovl3<tm1Jaco> PMID:14581464
- Dsc1 (desmocollin 1): Dsc1<tm1Dga>/Dsc1<tm1Dga> PMID:11714727
- Chuk (conserved helix-loop-helix ubiquitous kinase): Chuk<tm1Aki>/Chuk<tm1Aki> PMID:10195895
- Mpzl3 (myelin protein zero-like 3): Mpzl3<ruf>/Mpzl3<ruf>
- Gba1 (glucosylceramidase beta 1): Gba1<tm1.1Smoc>/Gba1<tm1.1Smoc> PMID:35711931
- Cyp4f39 (cytochrome P450, family 4, subfamily f, polypeptide 39): Cyp4f39<em1Akih>/Cyp4f39<em1Akih> PMID:31356814
- Raf1 (Raf1 proto-oncogene, serine/threonine kinase): Raf1<tm1Zim>/Raf1<tm1Zim> PMID:9767153
- Krt14 (keratin 14): Krt14<tm1(Krt10)Pko>/Krt14<tm1(Krt10)Pko> PMID:17118961
- Slc27a4 (solute carrier family 27 (fatty acid transporter), member 4): Slc27a4<tm1.1Wsr>/Slc27a4<tm1.1Wsr> PMID:12821645
- Cdsn (corneodesmosin): Cdsn<tm1Mmat>/Cdsn<tm1Mmat> PMID:18436651
- Dmkn (dermokine): Dmkn<tm1Jonca>/Dmkn<tm1Jonca> PMID:24794495
- Ppara (peroxisome proliferator activated receptor alpha): Ppara<tm1Gonz>/Ppara<tm1Gonz> PMID:12485431
- Hr (Hr, lysine demethylase and nuclear receptor corepressor): Hr<m1Enu>/Hr<m1Enu> PMID:16455232
- Krt10 (keratin 10): Krt10<tm1Tmm>/Krt10<tm1Tmm> PMID:8603923; Krt10<tm2Tmm>/Krt10<tm2Tmm> PMID:11408568
- Casp14 (caspase 14): Casp14<tm1Wdec>/Casp14<tm1Wdec> PMID:17515931
- Ppard (peroxisome proliferator activator receptor delta): Ppard<tm1Yjj>/Ppard<tm1Yjj> PMID:19675577
- Prss8 (serine protease 8 (prostasin)): Prss8<fr>/Prss8<tm1.1Hum> PMID:20201958; Prss8<Gt(IST10122F12)Tigm>/Prss8<Gt(IST10122F12)Tigm> PMID:22952456
- Bcl11b (B cell leukemia/lymphoma 11B): Bcl11b<tm1.2Leid>/Bcl11b<tm1.2Leid> PMID:19092943
- St14 (suppression of tumorigenicity 14 (colon carcinoma)): St14<tm1Bug>/St14<tm1Bug> PMID:12032844; St14<tm2Bug>/St14<tm2Bug> PMID:14638864; St14<tm1Bug>/St14<tm1Bug> PMID:14638864; 1 more
- Rxra (retinoid X receptor alpha): Rxra<tm1Ipc>/Rxra<tm1Ipc> PMID:16751185
- B4galt1 (UDP-Gal:betaGlcNAc beta 1,4- galactosyltransferase, polypeptide 1): B4galt1<tm1Yiw>/B4galt1<tm1Yiw> PMID:9155011
- Sgpp1 (sphingosine-1-phosphate phosphatase 1): Sgpp1<tm1(KOMP)Vlcg>/Sgpp1<tm1(KOMP)Vlcg> PMID:23637227
- Klf4 (Kruppel-like transcription factor 4 (gut)): Klf4<tm1Efu>/Klf4<tm1Efu> PMID:10431239
- Kprp (keratinocyte expressed, proline-rich): Kprp<tm1Msug>/Kprp<+> PMID:30905808
- Fgfr2 (fibroblast growth factor receptor 2): Fgfr2<tm3Ewj>/Fgfr2<+> PMID:22585574
- pf (pupoid fetus): pf/pf PMID:6200370
- Rarg (retinoic acid receptor, gamma): Rarg<tm1Ipc>/Rarg<tm1Ipc> PMID:16751185
- Slc9a1 (solute carrier family 9 (sodium/hydrogen exchanger), member 1): Slc9a1<tm1Smb>/Slc9a1<tm1Smb> PMID:10199808
- Abca12 (ATP-binding cassette, sub-family A member 12): Abca12<smsk>/Abca12<smsk> PMID:27551807
- Lbr (lamin B receptor): Lbr<ic>/Lbr<ic>
- Grhl3 (grainyhead like transcription factor 3): Grhl3<tm1Bogi>/Grhl3<tm1Bogi> PMID:16949565
- Elovl4 (ELOVL fatty acid elongase 4): Elovl4<tm1Wked>/Elovl4<tm1Wked> PMID:17356513; Elovl4<tm1Kzh>/Elovl4<tm1Kzh> PMID:17304340; Elovl4<tm2Kzh>/Elovl4<tm2Kzh> PMID:17304340
- Pbk (PDZ binding kinase): Pbk<tm1Zgdo>/Pbk<tm1Zgdo> PMID:21715333
- Acer1 (alkaline ceramidase 1): Acer1<tm1a(EUCOMM)Wtsi>/Acer1<tm1a(EUCOMM)Wtsi> PMID:27126290
- Relb (Relb proto-oncogene, NFKB subunit): Relb<tm1Brv>/Relb<tm1Brv> PMID:10940923
- Sbsn (suprabasin): Sbsn<em1Ham>/Sbsn<em1Ham> PMID:32884021
- Foxn1 (forkhead box N1): Foxn1<nu>/Foxn1<nu> PMID:2288204
- Pkp1 (plakophilin 1): Pkp1<tm2d(KOMP)Wtsi>/Pkp1<tm2d(KOMP)Wtsi> PMID:27033150
- Flg (filaggrin): Flg<tm1Amag>/Flg<tm1Amag> PMID:22409988
- Sfn (stratifin): Sfn<Er>/Sfn<Er> PMID:6174530
- Sharpin (SHANK-associated RH domain interacting protein): Sharpin<cpdm>/Sharpin<cpdm> PMID:8774148
- Alox12b (arachidonate 12-lipoxygenase, 12R type): Alox12b<mmy>/Alox12b<mmy> PMID:17429434; Alox12b<tm1.1Krie>/Alox12b<tm1.1Krie> PMID:17403930; Alox12b<tm1.1Krie>/Alox12b<tm1.1Krie> PMID:22832496
- Gja1 (gap junction protein, alpha 1): Gja1<tm4Kwi>/Gja1<tm4Kwi> PMID:15282340
- Loricrin (loricrin cornified envelope precursor protein): Loricrin<tm1Der>/Loricrin<tm1Der> PMID:11038185
- Itih5 (inter-alpha-trypsin inhibitor, heavy chain 5): Itih5<tm1Jmba>/Itih5<tm1Jmba> PMID:25809190
- exf (exfoliative): exf/exf PMID:131843
- Zfp750 (zinc finger protein 750): Zfp750<tm1b(EUCOMM)Wtsi>/Zfp750<tm1b(EUCOMM)Wtsi> PMID:37115925
- Tmprss13 (transmembrane protease, serine 13): Tmprss13<tm1Dgen>/Tmprss13<tm1Dgen> PMID:24832573
- Crh (corticotropin releasing hormone): Crh<tm1Maj>/Crh<tm1Maj> PMID:9740238
- Nfkbia (nuclear factor of kappa light polypeptide gene enhancer in B cells inhibitor, alpha): Nfkbia<tm1Stw>/Nfkbia<tm1Stw> PMID:8628301
- Sdr9c7 (4short chain dehydrogenase/reductase family 9C, member 7): Sdr9c7<em1Maak>/Sdr9c7<em1Maak> PMID:31671075
- Aloxe3 (arachidonate lipoxygenase 3): Aloxe3<tm1.2Krie>/Aloxe3<tm1.2Krie> PMID:22832496
- Pnpla1 (patatin-like phospholipase domain containing 1): Pnpla1<tm1Murm>/Pnpla1<tm1Murm> PMID:28248300; Pnpla1<tm1a(KOMP)Wtsi>/Pnpla1<tm1a(KOMP)Wtsi> PMID:28369476
- Slurp2 (secreted Ly6/Plaur domain containing 2): Slurp2<tm1Lex>/Slurp2<tm1Lex> PMID:26967477; Slurp2<tm1.1Sgy>/Slurp2<tm1.1Sgy> PMID:26967477
- Cyp26b1 (cytochrome P450, family 26, subfamily b, polypeptide 1): Cyp26b1<tm1Hmd>/Cyp26b1<tm1Hmd> PMID:22366455
- Ptges3 (prostaglandin E synthase 3): Ptges3<Gt(RST271)Byg>/Ptges3<Gt(RST271)Byg> PMID:17000766; Ptges3<tm1Nkt>/Ptges3<tm1Nkt> PMID:17719010
- Spink5 (serine peptidase inhibitor, Kazal type 5): Spink5<tm1Hov>/Spink5<tm1Hov> PMID:15619623; Spink5<Tn(Pgk2-sb10,sb-Tyr)1498Ove>/Spink5<Tn(Pgk2-sb10,sb-Tyr)1498Ove> PMID:15466487
- Egfr (epidermal growth factor receptor): Egfr<tm1Wag>/Egfr<tm1Wag> PMID:7618085
- Tmem79 (transmembrane protein 79): Tmem79<ma>/Tmem79<ma> PMID:24060273
- Trpv3 (transient receptor potential cation channel, subfamily V, member 3): Trpv3<tm1.2Clph>/Trpv3<tm1.2Clph> PMID:20403327

Further genes annotated to more specific terms (79):
- Evpl (envoplakin)
- Kdf1 (keratinocyte differentiation factor 1)
- Il36rn (interleukin 36 receptor antagonist)
- Nfkbiz (nuclear factor of kappa light polypeptide gene enhancer in B cells inhibitor, zeta)
- Lamc2 (laminin, gamma 2)
- Scd1 (stearoyl-Coenzyme A desaturase 1)
- Cldn1 (claudin 1)
- Slurp1 (secreted Ly6/Plaur domain containing 1)
- Ebp (EBP cholestenol delta-isomerase)
- Lmna (lamin A)
- Ercc2 (excision repair cross-complementing rodent repair deficiency, complementation group 2)
- Gjb6 (gap junction protein, beta 6)
- seb (seborrheic dermatitis)
- snthr2
- Col17a1 (collagen, type XVII, alpha 1)
- Irf6 (interferon regulatory factor 6)
- Neu1 (neuraminidase 1)
- snthr
- Hells (helicase, lymphoid specific)
- Card14 (caspase recruitment domain family, member 14)
- Ass1 (argininosuccinate synthetase 1)
- Sav1 (salvador family WW domain containing 1)
- Atp2a2 (ATPase, Ca++ transporting, cardiac muscle, slow twitch 2)
- Scd2 (stearoyl-Coenzyme A desaturase 2)
- Lrrc8a (leucine rich repeat containing 8A VRAC subunit A)
- Mta2 (metastasis-associated gene family, member 2)
- Lrig1 (leucine-rich repeats and immunoglobulin-like domains 1)
- Abhd5 (abhydrolase domain containing 5)
- Ripk4 (receptor-interacting serine-threonine kinase 4)
- Fst (follistatin)
- Dsg4 (desmoglein 4)
- Krt2 (keratin 2)
- Krt36 (keratin 36)
- Psmb10 (proteasome (prosome, macropain) subunit, beta type 10)
- Brca2 (breast cancer 2, early onset)
- Cyp7a1 (cytochrome P450, family 7, subfamily a, polypeptide 1)
- Ikbkg (inhibitor of kappaB kinase gamma)
- Ctsl (cathepsin L)
- Cst6 (cystatin E/M)
- Zdhhc13 (zinc finger, DHHC domain containing 13)
- Nsdhl (NAD(P) dependent steroid dehydrogenase-like)
- Trp63 (transformation related protein 63)
- Rhbdf2 (rhomboid 5 homolog 2)
- Cers3 (ceramide synthase 3)
- Nipal4 (NIPA-like domain containing 4)
- Tbk1 (TANK-binding kinase 1)
- Sqstm1 (sequestosome 1)
- Dgat2 (diacylglycerol O-acyltransferase 2)
- Jag2 (jagged 2)
- Pthlh (parathyroid hormone-like peptide)
- Gk5 (glycerol kinase 5)
- Tgm1 (transglutaminase 1, K polypeptide)
- Pkp3 (plakophilin 3)
- Foxp3 (forkhead box P3)
- Snap29 (synaptosomal-associated protein 29)
- Ly6a (lymphocyte antigen 6 family member A)
- Cbs (cystathionine beta-synthase)
- Nin (ninein)
- Twist2 (twist basic helix-loop-helix transcription factor 2)
- Pstpip2 (proline-serine-threonine phosphatase-interacting protein 2)
- Ppp1r13l (protein phosphatase 1, regulatory subunit 13 like)
- Il1rn (interleukin 1 receptor antagonist)
- Grhl1 (grainyhead like transcription factor 1)
- Gsdma3 (gasdermin A3)
- Ttc7 (tetratricopeptide repeat domain 7)
- Krt76 (keratin 76)
- Jup (junction plakoglobin)
- Itpa (inosine triphosphatase (nucleoside triphosphate pyrophosphatase))
- Noa (Naruto Otsuka atrichia)
- Gpx8 (glutathione peroxidase 8 (putative))
- Pou3f2 (POU domain, class 3, transcription factor 2)
- Ces2f (carboxylesterase 2F)
- Scg5 (secretogranin V)
- Krt16 (keratin 16)
- Krt1 (keratin 1)
- Klk11 (kallikrein related-peptidase 11)
- Keap1 (kelch-like ECH-associated protein 1)
- Krt9 (keratin 9)
- Itgb2 (integrin beta 2)

Phenotype: abnormal epidermis stratum corneum morphology
any structural anomaly of the outer layer of the epidermis, consisting of several layers of flat keratinized non-nucleated cells
Identifier: MP:0001240
Synonyms: abnormal cornified layer morphology; abnormal horny layer morphology; abnormal stratum corneum morphology
Parent terms: is a abnormal epidermal layer morphology
Child terms with annotated genes: absent epidermis stratum corneum (9); hyperkeratosis (95); abnormal stratum corneum lipid matrix formation (8); impaired stratum corneum desquamation (6); abnormal corneocyte morphology (18)
